Organism: Xenopus tropicalis
Source: Alliance of Genome Resources disease annotations
Evidence codes: IEA electronic annotation

Associated genes (1):
- stk33 (serine/threonine kinase 33): implicated via orthology, IEA based on STK33 (Hsa)

Disease: spermatogenic failure 93
A spermatogenic failure characterized by nonosbtructive azoospermia or multiple morphologic abnormalities of the sperm flagella and markedly reduced progressive sperm motility that has material basis in homozygous mutation in the STK33 gene on chromosome 11p15.4.
Identifier: DOID:0070592
Synonyms: SPGF93
Parent terms: is a autosomal recessive disease; is a spermatogenic failure
